Kuhnt-Junius degeneration
Xenopus laevis, Alliance of Genome Resources disease annotations

A form of RETINAL DEGENERATION in which abnormal CHOROIDAL NEOVASCULARIZATION occurs under the RETINA and MACULA LUTEA, causing bleeding and leaking of fluid. This leads to bulging and or lifting of the macula and the distortion or destruction of central vision.

Identifier: DOID:10873
Synonyms: exudative age-related macular degeneration; Exudative Macular Degeneration; exudative senile macular degeneration of retina; Neovascular Age-Related Macular Degeneration; Wet Macular Degeneration; Wet Macular Degenerations
Parent terms: is a degeneration of macula and posterior pole; is a macular degeneration
Evidence codes: IEA electronic annotation

Associated genes (46):
- vegfa.L (vascular endothelial growth factor A L homeolog): implicated via orthology, IEA based on VEGFA (Hsa)
- cfi.L (complement factor I L homeolog): implicated via orthology, IEA based on CFI (Hsa)
- pdgfrb.S (platelet-derived growth factor receptor, beta polypeptide S homeolog): marker via orthology, IEA based on PDGFRB (Hsa)
- flt1.S (fms-related tyrosine kinase 1 S homeolog): implicated via orthology, IEA based on FLT1 (Hsa) | marker via orthology, IEA based on FLT1 (Hsa)
- tlr2.S (toll like receptor 2 S homeolog): marker via orthology, IEA based on TLR2 (Hsa)
- apoe.L (apolipoprotein E L homeolog): implicated via orthology, IEA based on APOE (Hsa)
- loxl1.S (lysyl oxidase like 1 S homeolog): implicated via orthology, IEA based on LOXL1 (Hsa)
- tlr2.L (toll like receptor 2 L homeolog): marker via orthology, IEA based on TLR2 (Hsa)
- crp.2.L (C-reactive protein, pentraxin-related, gene 2 L homeolog): implicated via orthology, IEA based on CRP (Hsa)
- apoe.S (apolipoprotein E S homeolog): implicated via orthology, IEA based on APOE (Hsa)
- igfbp2.L (insulin like growth factor binding protein 2 L homeolog): marker via orthology, IEA based on IGFBP2 (Hsa)
- il6.S (interleukin 6 S homeolog): marker via orthology, IEA based on IL6 (Hsa)
- nos3.L (nitric oxide synthase 3 L homeolog): implicated via orthology, IEA based on NOS3 (Hsa)
- kdr.S (kinase insert domain receptor S homeolog): implicated via orthology, IEA based on KDR (Hsa)
- htra1.S (htra serine peptidase 1 S homeolog): implicated via orthology, IEA based on HTRA1 (Hsa)
- pdgfb.S (platelet derived growth factor subunit B S homeolog): marker via orthology, IEA based on PDGFB (Hsa)
- c3.S (complement C3 S homeolog): implicated via orthology, IEA based on C3 (Hsa)
- mthfr.S (methylenetetrahydrofolate reductase (NAD(P)H) S homeolog): implicated via orthology, IEA based on MTHFR (Hsa)
- pdgfb.L (platelet derived growth factor subunit B L homeolog): marker via orthology, IEA based on PDGFB (Hsa)
- vegfa.S (vascular endothelial growth factor A S homeolog): implicated via orthology, IEA based on VEGFA (Hsa)
- sod2.L (superoxide dismutase 2 L homeolog): implicated via orthology, IEA based on SOD2 (Hsa)
- gstt1.L (glutathione S-transferase theta 1 L homeolog): implicated via orthology, IEA based on GSTT1 (Hsa)
- c3.L (complement C3 L homeolog): implicated via orthology, IEA based on C3 (Hsa)
- kdr.L (kinase insert domain receptor L homeolog): implicated via orthology, IEA based on KDR (Hsa)
- gstp1.L (glutathione S-transferase pi 1 L homeolog): implicated via orthology, IEA based on GSTP1 (Hsa)
- anxa5.S (annexin A5 S homeolog): marker via orthology, IEA based on ANXA5 (Hsa)
- crp.2.S (C-reactive protein, pentraxin-related, gene 2 S homeolog): implicated via orthology, IEA based on CRP (Hsa)
- tlr3.L (toll like receptor 3 L homeolog): marker via orthology, IEA based on TLR3 (Hsa)
- sod2.S (superoxide dismutase 2 S homeolog): implicated via orthology, IEA based on SOD2 (Hsa)
- loxl1.L (lysyl oxidase like 1 L homeolog): implicated via orthology, IEA based on LOXL1 (Hsa)
- igf1.L (insulin like growth factor 1 L homeolog): marker via orthology, IEA based on IGF1 (Hsa)
- igf1r.S (insulin like growth factor 1 receptor S homeolog): marker via orthology, IEA based on IGF1R (Hsa)
- ccr2.S (chemokine (C-C motif) receptor 2 S homeolog): marker via orthology, IEA based on CCR2 (Hsa)
- crp.L (C-reactive protein, pentraxin-related L homeolog): implicated via orthology, IEA based on CRP (Hsa)
- crp.4.L (C-reactive protein, pentraxin-related, gene 4 L homeolog): implicated via orthology, IEA based on CRP (Hsa)
- igf1r.L (insulin like growth factor 1 receptor L homeolog): marker via orthology, IEA based on IGF1R (Hsa)
- il6.L (interleukin 6 L homeolog): marker via orthology, IEA based on IL6 (Hsa)
- cfi.S (complement factor I S homeolog): implicated via orthology, IEA based on CFI (Hsa)
- ccr2.L (chemokine (C-C motif) receptor 2 L homeolog): marker via orthology, IEA based on CCR2 (Hsa)
- mthfr.L (methylenetetrahydrofolate reductase (NAD(P)H) L homeolog): implicated via orthology, IEA based on MTHFR (Hsa)
- igfbp2.S (insulin like growth factor binding protein 2 S homeolog): marker via orthology, IEA based on IGFBP2 (Hsa)
- flt1.L (fms-related tyrosine kinase 1 L homeolog): marker via orthology, IEA based on FLT1 (Hsa) | implicated via orthology, IEA based on FLT1 (Hsa)
- gstm1.S (glutathione S-transferase mu 1 S homeolog): implicated via orthology, IEA based on GSTM1 (Hsa)
- igf1.S (insulin like growth factor 1 S homeolog): marker via orthology, IEA based on IGF1 (Hsa)
- anxa5.L (annexin A5 L homeolog): marker via orthology, IEA based on ANXA5 (Hsa)
- htra1.L (htra serine peptidase 1 L homeolog): implicated via orthology, IEA based on HTRA1 (Hsa)
